Phenotype: absent aorticopulmonary septum
Species: Mus musculus
Database: Mouse Genome Informatics, Mammalian Phenotype annotations of single-gene genotypes
Description: absence of the spiral septum that separates the truncus arteriosus into a ventral pulmonary trunk and the dorsal aorta
Identifier: MP:0010652
Parent terms: is a aorticopulmonary septal defect

Genes whose perturbation gives this phenotype (1):
- Mrtfb (myocardin related transcription factor B): Mrtfb<Gt(RRJ478)Byg>/Mrtfb<Gt(RRJ478)Byg> PMID:15951419
